Disease: endometriosis of uterus
Species: Mus musculus
Database: Alliance of Genome Resources disease annotations
Description: A uterine disease that is characterized by the presence of endometrial tissue grows outside of the endometrium, such as into the myometrium.
Identifier: DOID:288
Synonyms: adenomyosis; endometriosis interna; endometriosis of myometrium; myometrium endometriosis; uterine adenomyosis
Parent terms: is a endometriosis; is a uterine disease
Evidence codes: IEA electronic annotation

Associated genes (3):
- Dnmt1 (DNA methyltransferase 1): marker via orthology, IEA based on DNMT1 (Hsa)
- Dnmt3a (DNA methyltransferase 3A): marker via orthology, IEA based on DNMT3A (Hsa)
- Dnmt3b (DNA methyltransferase 3B): marker via orthology, IEA based on DNMT3B (Hsa)
